Organism: Mus musculus
Source: miEAA, miRPathDB GO Biological process mature

microRNAs (2):
mmu-miR-142a-5p, mmu-miR-186-5p

microRNA set: regulation of actin filament-based process
